Gene list: purinergic nucleotide receptor activity
Species: Homo sapiens
Database: Harmonizome dataset GO Molecular Function Annotations 2025
Description: Combining with a purine nucleotide and transmitting the signal from one side of the membrane to the other to initiate a change in cell activity. (Gene Ontology, GO_0001614)
Link: http://amigo.geneontology.org/amigo/term/GO:0001614
Set type: molecular function
Association: gene-molecular function associations from curated gene annotations
Measurement: association by literature curation

Genes (15):
- GPR171 (G protein-coupled receptor 171)
- GPR34 (G protein-coupled receptor 34)
- GPR87 (G protein-coupled receptor 87)
- P2RX1 (purinergic receptor P2X 1)
- P2RX2 (purinergic receptor P2X 2)
- P2RX3 (purinergic receptor P2X 3)
- P2RX4 (purinergic receptor P2X 4)
- P2RX5 (purinergic receptor P2X 5)
- P2RX6 (purinergic receptor P2X 6)
- P2RX7 (purinergic receptor P2X 7)
- P2RY1 (purinergic receptor P2Y1)
- P2RY12 (purinergic receptor P2Y12)
- P2RY13 (purinergic receptor P2Y13)
- P2RY14 (purinergic receptor P2Y14)
- PTAFR (platelet activating factor receptor)
